# EGR4

Organism: Homo sapiens
Source: Harmonizome dataset JASPAR Predicted Human Transcription Factor Targets 2025
Set type: transcription factor
Association: target gene-transcription factor associations predicted using known transcription factor binding site motifs
Measurement: association by computational motif search

early growth response 4.  (NCBI Entrez Gene Database, 1961)

Genes (2500):
PPP3CA, OPN4, MC5R, SLCO5A1, TMEM87B, EXOC7, LSAMP, PRKCA, MYCBP2, SPRED1, CASC3, SEMA3G, ASMTL, LRFN1, EGLN3, PRRT4, TFDP1, POU3F1, KIAA0319, ZNF787, ELOVL2, CABIN1, MMP16, TUBGCP2, RGPD2,
USP12, DLGAP3, WASF2, ARHGAP12, IGDCC4, CRLF2, BCL11B, PRDM6, ELFN2, CREBBP, PCSK1N, H4C15, ADAMTS10, GIGYF1, TBX2, POGZ, BRD4, CLEC16A, COG1, LOC102724428, ATXN1, LRFN2, SHANK3, MIA3, NAA38,
RORA, DGKI, DPEP3, CALY, COLEC12, TXNL4A, EPHX2, FAM171A1, CNOT6L, SMCO4, LRIG1, EGR3, PANX2, HCN2, CHD6, SLITRK4, TUBA1C, PTPRN2, MEIS1, USF2, DAZAP1, ST3GAL2, APOBEC1, SNX12, RASGEF1C,
ARHGAP28, NSD3, BCLAF3, GRID1, B3GAT1, FBXL15, PACSIN2, TCFL5, VCY1B, CIB3, KRTAP10-4, SETD5, ANP32E, CFAP410, PCBP3, DCHS1, KMT5B, POTEH, AVPR2, KCNMA1, FSTL3, SLC25A6, SERPINA9, ACTR6, BOC,
L3MBTL2, OR6J1, ZDHHC9, GSPT1, POTEM, CHD1, MAP3K9, ZNF667, TMEM271, RNF24, NANOS1, SMIM44, HERC1, MEX3D, PDGFA, CACNA1H, ZDHHC15, PCDHB16, BAG6, ZNF467, SLC2A12, ASPNAT, CRYBG2, CLASP1, ZBTB2,
JAG2, NHS, LPAR1, TAL1, PNCK, CCDC85C, CERS1, CDYL2, USP48, ZNF860, STK39, KMT2C, TJP1, RGS17, SHISA6, SLC39A13-AS1, RBFA, FAM193B, DDX18, GOLGA8A, POU3F3, STON2, PCDH11X, NCAPH2, PGBD5,
WNT16, APOM, SULT1C3, PTPRT, MMP9, CD5, POLR2J3, LGI2, SRFBP1, SAMD1, ATP2B4, OVGP1, CEACAM20, ANKMY1, RAB40B, PITPNM3, CTXN1, SULT4A1, ARHGAP39, ETF1, SLC75A1, ARHGAP21, KLHL21, PMEPA1, CD47,
PPP2R3B, CTF1, AFF2, BLACAT1, GSE1, TMCC1, CHUK, SSC4D, GXYLT1, ZNF200, CLMN, KISS1, SYCP2, GNAQ, GABRG1, TAF5L, CHST13, RNF212, TSPY10, CD300LB, VDR, NXN, AKT2, FBXL16, TSGA13,
NKX6-2, LMO2, RAPGEF1, FBXL14, KCNH2, SHANK1, RPH3AL, ST20-MTHFS, GLIS1, NRG3, ADRA1D, ARHGDIA, PHF13, TXNDC5, MYO1E, GRB10, AHCTF1, ANKRD28, PRR20E, COX6B2, ZNF480, DACH1, SH3BP4, GTPBP6, SLC6A9,
GPR139, RYR3, ISY1-RAB43, PCDH11Y, SST, MAGEA1, ETV3, PYM1, WNT10B, TSPAN18, SIAH3, LMBR1, NPY5R, NLRP5, POTEB3, ZNF236, GPR153, CXCL11, STMN4, ADCY9, ATAD1, FBXL3, MNX1, JAZF1, SP4,
GPRIN1, PPP1R13B, MAP3K1, BEGAIN, SLIT3, PXDN, NRXN2, FIGNL2, BRD1, PPP1R1B, PCBP1, PURG, TENT4A, AGPAT3, STRBP, NR4A3, LRP12, SLC38A2, SH3D19, FAM78A, MAFG, KCNJ4, MRPL40, HECTD4, RCOR1,
TMEM59L, TMEM185A, MVB12B, PDS5A, BUB1B-PAK6, CRLF1, TIGD5, PHKA1, SIX5, ZNF557, MBD3L3, HS3ST3B1, EPB41L3, TUBB2B, CHST9, CREB3L2, MYT1L, HOXD3, DOCK4, FAM171B, TMPRSS9, MSH5, C2CD4C, FOXP1, IFFO2,
TNFSF14, SLC7A3, ARHGEF15, AAK1, TAC4, CDH2, FAM124A, SIRT3, SCO2, ABL2, CHST1, TSTD1, PIM2, TTC28, L1CAM, HP1BP3, DPYSL4, WRN, OCA2, YBX2, KLHL26, TLE3, REV1, CMIP, UBL4A,
TTC9, CNTN3, SFMBT1, CHCHD7, SMKR1, NUP210, RELN, ADGRL1, FAM131B, EPHB1, TMSB15C, SMAD2, KCTD12, HDGFL3, PIK3R5, NKAIN3, KCNIP2, AFAP1, UBE2QL1, TTLL12, KANSL1L, USB1, QSOX2, FST, RBFOX2,
XPO1, TRARG1, PSMG4, URB2, PPP1R1C, TMEM39A, POGLUT1, TBCD, ADAMTS16, MBOAT1, SLC17A7, PAXIP1, CHSY1, CFAP95, IDI2, ALOX12B, SRP54, LUZP2, AGAP3, SLC44A5, RAB9B, MLLT11, TRPC7, LIPT2-AS1, SPMIP2,
TRIM3, PTPN3, PALM2AKAP2, CHTF8, DERPC, TCF3, ZBED1, DHRSX, FAM110C, PANK4, PHF21B, WIZ, OTUD7A, PSMD13, IMMP2L, GDF11, KCTD9, ANKRD44, FMNL3, SLC25A23, LY75-CD302, NPPC, RAB3A, LMF2, CBLN1,
MAP1LC3B, OTUD4, PTBP3, ADRA2C, ANKRD13D, USP13, DENND1B, SLC7A5, KCNQ3, NKAIN2, CRH, KIAA0930, PDZD8, NTRK3, ADGRB1, SPG7, ANKRD11, NME3, BICD2, PDZD4, ENTREP2, RNF216, PLAG1, BRD3, CACNG3,
USP9X, GNA13, RAB33A, LINGO3, PLEC, NOG, DPEP2, NCKAP1, EZH2, GDPD2, NRAS, TNIK, FAM53B, UBE2Q1, ANP32A, ASMT, CD55, FOXP2, PFKL, RASA3, WNT2, ZNF277, ZDHHC3, GPR68, HDDC2,
GCDH, YWHAG, CSRP1, ZBTB18, QRICH1, SMN1, OR5M1, MAP2K5-DT, LNX1, KCNJ11, PEMT, H3C7, PARD3, CHRM1, LOC102724560, NOTCH1, PANK3, AXIN2, EEFSEC, RRAGD, CARD10, FAM20C, SHANK2, LRRC4B, CACNA2D3,
PLD6, ARL4C, THAP12, NOL4L, TOX2, STK24, AGRN, CNOT12, WNT3A, SCUBE1, KHSRP, CT45A8, ZNF652, PHIP, FAM89A, AHDC1, TEAD4, SLC4A10, PARD6G, NSFL1C, TMEM18, KIF3B, TBX18, TPPP, FCHSD2,
CAMSAP1, CTDSPL, CBX4, POLGARF, IRF2, ANKRD29, ASPG, LMX1B, ZMYND19, PIEZO1, FOXK1, SIVA1, LRRN2, ILRUN, HEYL, SH3PXD2B, MECOM, EPB41L4B, ZDHHC11B, DNMT3A, FOXD1, HCN1, RBFOX3, LARP6, GPC1,
POLR1D, TMEM119, ZNF146, SATB1, RHOT1, SORCS3, ANKRD13B, COL18A1, ZNF827, HMGA2, TXLNB, NACC2, MED13L, HSPG2, CYLD, MEN1, LAMA1, RASGEF1A, PIGU, SEL1L3, TNIP2, CLEC12B, SANBR, PLCD1, CCL7,
SLC9A3, PHGR1, RNF128, USP17L1, WASL-DT, RGS12, VSTM2L, SCML2, RNF208, SAP130, TCEA2, VAV2, NR3C2, HIPK2, CCDC40, ATG4B, THAP4, DACT3, PUSL1, GIT1, ANKRD50, NIN, KLF15, CBX2, SLC25A22,
PURB, ZNF367, KCNA7, BNC1, KATNAL2, H2AB2, RUVBL1, RBMY1D, FGFR2, ABLIM2, CDK17, ZNF605, CHFR, HS6ST1, RALGAPA2, GVQW3, SLC36A4, PALM, GPR161, AKAP8, DVL1, RGS7, OLFM2, MTRR, CXCL14,
ELFN1, GALE, PIP4K2B, CORIN, MAP2K3, SLC32A1, PCYT2, SCN1B, ZFR2, SHC2, MFSD12, ZBED4, ARL8A, ATP2B1, CLPTM1L, LIM2, C1D, CHCT1, ZFTRAF1, MIPEP, NFYB, DOK7, DGKD, UBE2M, DIRAS1,
MYO5A, LRRC75A, ELOF1, PDE10A, CADM4, CAMK1D, CSNK2A2, ANKRD17, FADS6, LMNB2, MLLT1, PER3, BEX2, KCNQ4, ACVR1, FLII, MED13, SH3RF1, PLXND1, PPTC7, MAF, EIF4G3, IRAK4, PUS7L, PFKFB3,
GIPC1, PDE7A, FLRT1, USP17L22, USP17L20, USP17L15, GPRIN3, LRP8, SELENOS, FBH1, GAL3ST4, KRTAP10-11, WNT1, ANKRD16, POLR3G, LAMTOR3, SCPEP1, ETV4, OTUD5, ZSWIM9, TMEM204, MNT, MYH7, PSG2, PSG8,
SLC17A3, HPSE2, SLC40A1, PIP5K1C, SMN2, CRIPTO3, VCX, RNPC3, CYP2D7, HOMER3, TOP2B, PRICKLE1, RAP1GAP, TMED1, CTNNAL1, HYOU1, LRRC3, EML5, UNKL, COXFA4L2, TCERG1L, ST8SIA6, VEGFB, SLC6A3, REEP5,
CNKSR3, FAM53A, MSLN, HRH3, SP3, ADCY8, KDM5B, COPRS, PATZ1, DUSP7, PTGES2, EMD, TUG1, GABBR2, GRIK3, DKK3, SORT1, CFAP90, DOCK11, FOXD2, AGO2, NXPH4, RCAN1, SIX2, DNAJC14,
SS18L1, CYRIA, ZBTB17, PRDM10, CBX1, CORO1C, WNT7B, PSMA7, RBPMS2, LDB2, GPR12, RHOXF2, TFAP4, SLC9A7, RYK, TWIST1, EPB41L2, TMEM187, ZNF521, TRPM5, KCNQ1, SLC35F1, R3HDM2, ZNF692, IRF2BP2,
POTEF, MAPK3, GAB2, SLC2A13, ABHD17A, BCOR, KRABD3, ENTPD8, SEC16A, TXNDC11, CLSTN1, SOBP, ELMO1, LAMA5, CDC42EP4, ZC3H12A, FRRS1L, DENND5B, NMT2, KCNK5, CAMKV, CACNB1, SDC3, DCAF1, SYT7,
NOTCH2NLB, RRAGC, TEX22, TCF15, MCRIP1, PPY, RHPN2, HNRNPC, MBOAT2, RIMS2, CLTCL1, USP17L23, USP17L30, USP17L28, USP17L5, USP17L29, USP17L26, USP17L27, USP17L25, CASKIN1, ERO1A, STRN4, PIP4P1, ELL2, MTHFD1L,
ZFPM1, DRC4, MDGA2, MYO18A, TDRP, PRIMA1, KCTD11, LONP1, SEMA7A, KIF13A, USP17L24, DOCK6, FAM171A2, EIF2AK2, PPP4R1, APLP1, GAREM1, PROKR2, HHIP, BMP3, MYO1D, ITGA9, MPPED2, SOX9, FAF1,
CCSER1, NLRP3, CADPS, RPUSD1, EMP2, EIF4A3, CHRM2, RCAN2, DENND4A, PAX5, USP17L4, UTS2B, DYNC1I1, BPI, PI3, POTEJ, LRRK2, BPIFC, HYAL4, SPATA31A3, OR2A5, RPL7A, MED22, DCXR, RNF126,
RICTOR, USP28, CCNI, NCOA3, ADCY6, PGP, RAB1B, SYN3, LRRC27, INSM1, ID4, GAD2, SLC7A1, CLIP2, MYO9A, PYCR3, TENM4, KLF16, PXDC1, FOXJ3, SRSF2, DENND6B, SLC26A1, CDC37, CBX7,
ARHGAP35, B3GALNT2, ANPEP, TMEM253, LRP11, JUND, SAMD10, AQP5, AUTS2, SMAD9, LARP4B, MAP7D2, NCOA2, MMP28, MPRIP, GDF7, RHOBTB1, ITPK1, MORC2, SLC4A11, IQANK1, B4GALNT4, CD24, USP32, MKNK1,
MOB3C, ANKS6, ADCK2, COMMD3-BMI1, CDON, RHEB, RNF187, GLT8D1, RGS9BP, ARRB1, FGFR3, REPS1, RAMP3, SHB, TSPAN7, FNBP1, KPNA1, DHCR24, MEX3B, LIMD2, PPP6R2, CDK4, THRB, MIXL1, SMIM10L2B,
CHKB, RBX1, TRIM33, GLS2, MACROD1, ZMAT1, RGPD6, SMURF1, CDT1, WNT6, TARBP1, NBPF10, GBA2, SMARCA1, NFRKB, PLEKHA7, FRMD4B, DLGAP1, SOX1, RGCC, ATP5ME, ANKRD36B, HNRNPA0, CHAMP1, TNFRSF25,
MEMO1, SLC12A4, POMGNT2, LOC390937, AMFR, PITPNM2, SPDYE10, DSCAM, ENTPD4, APBA1, RFFL, DCUN1D2, SLC9D1, TIMM21, KPNA4, RGS11, TTLL11, COMMD7, THOC7, DNM1, ARPIN-AP3S2, AATF, EPPK1, LHX6, RNF157,
NGF, HDAC9, ADD2, STAU1, NT5C3A, ADAP1, TRAM2, PTGR3, CTAG1B, TMTC4, PTPRS, TUSC1, SSH1, MTCL2, GNPTAB, ZFAND5, MAPK1, H2BC4, PSME4, SPTSSA, NALF1, SUMO2, CDK13, STAC2, KIAA0753,
TXNDC17, PPIC, LPIN2, RRM2B, ANKRD40, SELENON, MAFA, PRKG1, CMTM4, TULP1, CDX1, DISP2, RBM14-RBM4, TM9SF3, METTL21C, PYGO1, BLTP2, ZC3H7B, AGPAT2, USP17L10, FAM50A, ELAVL3, TTC7B, ST8SIA3, RC3H1,
GRIK1, ZNF404, PRKCE, MANBA, TBC1D22A, CHRNA2, SPATA2L, KIRREL1, CSMD2, TNR, BMF, SLC17A5, PNPLA1, SUPT20HL1, DNM3, LSM14B, GNG4, COX6A2, CASP3, FAM217B, RASGRP2, STK10, RNASET2, FGF22, SIX4,
JAK1, CXCL12, PKD1, LYPLA1, LRATD2, NAIF1, PHF2, PPP1R12C, TUBB2A, MADCAM1, ZNF808, ATOH7, SNED1, GJA3, WRNIP1, RPRML, ZBTB12, ADCY2, SPG21, ARHGAP32, PER1, USP37, CNOT9, PARP12, MKI67,
ARL3, SFXN2, FHIP1A, ECHS1, FAM81A, PITPNA, SLC25A25, FOXQ1, NUCKS1, UBTD2, RPS6KA3, ZIC2, INTS10, SOX18, CAMK2G, IGSF3, LRIG3, IFT25, MAP6D1, ZNF248, DHX9, SYNGR1, WNT10A, INHBB, FYTTD1,
C1QTNF6, PRSS12, TCF7L2, EPHB2, ETNK2, MEAF6, BATF3, KLF14, NLGN2, PPP1R3F, FAM174C, GSAP, CCNK, PCBD1, POFUT2, BEND7, ABCD1, ANHX, TMCC3, KLHL29, COPG2, ZMAT3, PGGHG, SRSF1, UBALD1,
CEP95, MAPK8IP2, SLC15A4, DNAJC21, CXCL16, MTMR12, RSRC1, TRPM7, NPY4R2, SSC5D, NRCAM, HMGCL, MINDY4, NBPF1, PDLIM3, CHRM4, UNC79, BTBD7, BNC2, TMEM129, GRIN3B, NAB2, FOXD3, B3GNT9, ASXL2,
MAPK11, ATL2, CASK, RGS19, OPRL1, USP6NL, SCAF1, CA10, TOLLIP, PEAK1, FBXO36, DRAP1, CPNE7, KANK2, TEX2, STAU2, KCND3, CSK, KLF2, ANKRD10, SMARCD3, TMEM245, MMP23B, ICMT, APOLD1,
LHFPL7, TMEM132D, CYTH1, RTN2, CLUL1, PNMA6F, TMEM201, MEGF11, PRELID1, RAB24, FEM1C, MAPK12, SFMBT2, UBXN6, WNT9A, ACVR2A, DBN1, LRRC24, CCNE2, NINJ1, MAP4, H2AZ2, TMEM237, NCOR2, CEP170B,
RAPH1, CCDC6, FBXO15, ASH1L, MSTO1, ADGRB2, IVNS1ABP, PLPPR3, C1QL1, NAPSA, TANC2, PROCA1, ACYP2, SF3A2, GSC2, PTGER4, TLX3, USP34, MGAT4B, HID1, CCNL2, EHMT2, UBIAD1, SQSTM1, SYNDIG1L,
ATP5PD, ARMC6, XPO6, CSNK1G2, RNF145, RRP1B, GLRX2, RHOG, WNT7A, ALKBH4, LRWD1, HTR7, FAM193A, PRKACB, KDELR2, UBE2S, MPC1, DBNDD1, MYO5B, PRKD3, HR, MAPK9, RRAD, ZNF732, EPHA2,
DGCR2, SH3GL1, SEPHS1, GDNF, LRRK1, TTC9C, HNRNPUL2, ALYREF, ABHD15, TP53BP2, PCDH10, NOC4L, ZNF503, ADI1, ACBD5, SNAP29, MUSTN1, CAMSAP3, PLA2G4A, USP17L13, KPNA2, CSNK1D, CASTOR2, USP17L19, KIF5B,
USP17L18, PRDX5, JADE3, GARIN4, ASB9, CNTN4, ANKFN1, G0S2, HIF3A, PTCHD4, GIMAP5, MYCT1, KRTAP22-2, KMT5C, MXD4, ANKRD60, GFOD1, EGR1, RAVER1, KANK3, CARD19, PAOX, APEH, KLF13, DUSP13B,
MYO10, WDR81, LONRF1, BHLHE41, HES4, PPIP5K1, CPSF1, GAK, SVIL, SEMA5A, MYL9, CSNK1G1, ZZZ3, EPS15L1, XYLT1, TPMT, TMEM54, SHMT1, CHKA, KLHL14, CEBPA, VEZF1, FOXO6, PHYHIP, TMEM200C,
LPCAT4, RNF19B, SP9, URGCP-MRPS24, GPR158, MBD4, TBC1D16, FAM47E-STBD1, SPTB, CELSR1, ALKAL2, FASN, ASB13, PHF21A, CYB5R3, SH2D5, RAB3B, AJAP1, UPF2, GLB1L2, MSL3, FAM120A, NPTX2, HIP1, TMEM61,
ABCA2, ERLIN1, CPAMD8, FGF3, POTEC, ICAM5, GLDC, HNRNPD, PACS2, ADA, HCFC1, DIPK1B, OGFOD3, ADAMTS20, HMGA1, ITGB1BP1, ATP9A, CD151, LRRC14, RECQL4, TNFSF4, SDK2, GPR157, DENND1A, RAI2,
PFN3, GNB1L, RTL10, PDLIM7, WFDC5, SCGB1D1, RNASEH1, FAM78B, TMEM243, KCNK13, BTBD9, DDX6, KMT2D, RAN, CDC42BPB, IRX4, GPX1, UBE3A, ATRX, SDC4, MYZAP, EPOR, PNPLA3, SAFB, SLC5A7,
RBBP8NL, EIF3K, MAP4K1, ALDH18A1, NPIPA2, SPIN2B, FAM241A, PNMA6A, DHX15, BBS9, ECPAS, TBC1D2B, SH2D7, XKR6, RBMY1J, ZNF768, PHF12, SMIM39, FOXO3, RBMY1B, C3, SETD3, HCST, DZIP1L, DTNB,
FNIP2, DYRK1B, RNF103-CHMP3, GALNTL6, ATRN, TMEM255A, CT45A7, HMGN1, DOC2B, DAGLA, GPM6A, KCNA1, PSMG1, RDX, TOX, LAP3, AIFM3, CXADR, NFATC1, KLHL11, KCTD21, SRD5A1, NSUN2, UNCX, SCGB3A1,
SOX4, GATD1, AXIN1, PNMA6E, RAP2B, H2AZ1, ALOX15, SALL1, RAB22A, ITIH5, TPSG1, PHKA2, WEE2, DENND11, DSTYK, SFRP5, SHOX2, MKRN1, S100A14, ACD, PTPRK, INTS3, ADAR, ZFAND2A, IRF2BP1,
SHISA9, ZNF653, CDC42BPG, LRCH2, BAG1, CNN3, FLNA, COL7A1, BMPR2, RIC1, SELENOW, AK3, CIMIP2C, DENND5A, IRX2, ZBTB7A, SHISA7, FRA10AC1, NUDT3, HOXC8, TMEM200B, SUGP2, ISM1, ZBTB22, SYNCRIP,
WNK1, VPS9D1, MPZ, APP, NAPB, COPZ2, TEX9, CDH15, ELL, CCZ1B, CSTB, MIER2, MBNL3, DDHD1, TXN2, U2AF1, QDPR, BOLA3, AEBP1, FBXL20, NTAQ1, MAZ, SLC35D4, PGM2L1, ARGLU1,
CBL, TRMT61A, SCARB2, TSEN34, FGF19, PSMG2, SPIRE1, PNMA3, ASTN2, AK6, SMARCC1, PPP4R3A, SNAPC4, CCDC93, ELF2, KLF10, ZNF566, TCF19, CCHCR1, ZNF239, DEAF1, SUPT3H, TESK1, CREB3L4, EFS,
ABCB6, SMG1, DTX1, PKP3, SPOP, DSC3, GRM8, CDKN2D, ZDHHC20, POLK, TELO2, STX1A, NKX3-2, TENT5A, TAPT1, DOCK1, DCTN1, AURKAIP1, ABO, MYCL, ZNF704, WDR86, RAB11FIP1, GSK3A, TMUB1,
GUCY1A2, DDX51, TMEM238, TCF25, MRPS35, TMSB15B, CD99, THBS1, PRKAR1B, TBC1D5, WBP4, PLXNB1, NIPA1, ASXL1, SLC6A8, ROGDI, VPS26B, LYPD2, ZNF316, TUBB4B, YWHAB, NEMP2, USP17L21, USP17L12, USP17L11,
WEE1, RARS1, FGF23, MYLK3, RGPD3, CIBAR1, UGT1A6, RNF215, OMA1, DNAAF3, SPON2, MTDH, UXS1, SMURF2, CRAMP1, MAP3K2, CYB561, SLC35E2B, TUB, NOM1, MBD5, MYH9, PUDP, GRIFIN, DDX59,
IL11, RASGRF1, PTGER1, MSMO1, KDM1B, STK32C, CEP43, CAPRIN1, OSBPL1A, SLC7A2, HMGB2, TMEM175, KAT2B, LAMC1, LIN54, ZNF511-PRAP1, EZH1, SOX8, LMF1, SLC41A2, CDIP1, HNRNPL, JAKMIP1, DDTL, ZNF813,
PPIL6, POTEI, HOOK1, PTCHD1, EEPD1, FUOM, ANOS1, FBXO31, TRPV4, TJP2, FXYD7, ZBTB14, CCDC57, ICOSLG, ZCCHC14, UBE3C, HNRNPU, TLR5, ENO1, TMEM120A, CASKIN2, GSG1L, KCNK17, DHRS13, TMEM256,
GJA4, PLCB2, TMEM158, LAGE3, GADD45B, MICALL2, TEX15, KCNQ2, SLC12A7, USP4, MED15, RBM4B, CLDND1, SOX7, SLC1A4, B4GALT6, TGFBRAP1, EEF1A2, EHBP1L1, MSANTD2, TEX30, CPSF4, FBXW4, ZNF511, HEXD,
FSTL1, COTL1, CHST14, USP24, BMP8B, TMEM52, CMTM7, ADAM11, IGFBPL1, ZDHHC14, NANP, CSRNP2, CSDC2, KCNG1, HOXC10, FAM76B, TBL2, PPP2R5A, ZSWIM6, ATG9B, MLXIPL, SSX2IP, LEMD1, ARVCF, SLC7A4,
NHSL1, GOLGA3, GRIP2, LCORL, PLXNB2, LHX3, ABHD12, PPDPF, TK1, AFMID, PKDCC, SMAD7, PGAM2, CDK2AP1, ATXN3, ACAA1, ENOX1, FA2H, GAS7, HELZ2, AKT3, CKB, TIGD2, FAM13A, ZNF318,
SMIM1, POU6F1, IQSEC2, ZNF513, HACD1, LY6H, SIAH2, FGD5, IQSEC1, ABHD11, COL11A2, NRBP2, FN3KRP, FTH1, ABCB10, BCL7B, DENND2D, ANKS1B, FAM135B, JPH1, SH3KBP1, RMND5A, VPS28, CARNMT1, TPM1,
ZNF16, ZFP36L2, HOXC6, ANKRD63, PPP1R2, ZNF784, NKAIN1, NCAPG2, POLR1A, XYLT2, CHLSN, LZTS3, CTDP1, LGALS12, KATNAL1, PDLIM1, IRF2BPL, BORCS8, ITGB2, RALGDS, ODAD2, UBE2R2, ELAVL4, TEAD3, EIF5A2,
GALNT9, SAP30, SRCIN1, COL5A1, CCDC186, GNPDA1, PPFIA1, GOLT1A, GATA5, FAM181B, HEY1, NAP1L4, WDSUB1, SNTA1, INSYN2A, YDJC, GABRD, FBN3, ATG16L1, SRRM5, PRICKLE2, TP53INP1, KRT85, NPR2, INO80D,
SLC22A23, LAD1, CDKN2A, RARRES2, ADCY5, FN1, SFXN3, CPNE2, TLE5, LEF1, NHEJ1, SPESP1-NOX5, NGB, SLC30A1, PDCD5, ARFGEF2, DDX19B, AARS1, ERI3, TMEM215, PRKAG2, YWHAE, MZT2A, GPR143, SHROOM2,
NALCN, SCAF4, STARD9, FAM168B, PPFIA2, VPS54, SERINC5, MAP4K3, FOXA3, MBOAT7, MED26, HDAC4, BTBD1, STK40, PCDHA4, MCUR1, ASAP3, RFTN1, ONECUT2, UCK1, HPS1, ASIC4, UBE2J2, SPPL3, ADAMTS8,
ABI1, PRKAA2, PLPP3, CEP57, GRB2, ASIC1, USP35, SQLE, TFCP2, TRIM17, RAD17, NCAPD3, ATP6V1E2, LRRC56, LRRC47, REEP2, EZR, GRIPAP1, HERC4, SLAIN1, VKORC1L1, SH2D3A, EEF1AKMT2, ZCCHC2, JMJD8,
ZNF275, PROK2, PRTN3, FRMD1, GAS1, ACVR1C, CLCF1, TMEM88, SCARF2, METTL26, MTUS1, AP3D1, SAP25, CPEB3, GAB3, SCAMP2, NRG4, TMEM266, PABPC1L2B, SESTD1, IZUMO4, ZNF337, TUBA1B, RXRG, PIANP,
FAM240C, PAQR4, IRS1, ZNF281, CLIP1, VCP, MRPL16, SIN3A, TNFRSF8, FAM169A, ZNF385D, CRTAC1, COLEC11, TAF9, OVOL2, PLD5, NMUR1, PNMA5, ANKRD55, LSM14A, KCNH8, PRNP, IER5L, SPTBN4, PAQR7,
NRARP, DESI2, OSER1, CDK11B, CTNND2, SFR1, KPNA5, TALDO1, PLA2R1, KIF21A, TIMM13, MPC1L, KLHL32, PI4KA, RPS6KA5, PUS7, RASAL2, NT5DC3, NTN4, ATP2A3, CHN1, CRYGN, CORO2A, LRRC26, NEXMIF,
SEL1L2, TCEAL6, CARD16, USP17L17, NOTCH3, POC1B-GALNT4, HNRNPA1, CBX5, MAX, SGCB, BAZ1A, PHACTR3, TUBB, CASZ1, ENKD1, CCDC106, MAML3, SLC35A2, CHD3, PDAP1, NUFIP2, DUSP10, GRM5, SRSF11, ABCB7,
LRRC40, SETX, USP49, GFPT1, BRCC3, SEC22C, XPNPEP1, ZNF703, FNDC4, ARC, MED16, NCAM2, NECAB3, MCOLN3, ZNF671, ACSL4, BCAR3, PDF, KRI1, TMEM151A, MRC2, CLCN7, CDK6, DIP2A, SLC9A8,
POLR2E, QKI, KREMEN2, CTCFL, PDIA3, CCDC92B, QTMAN, TTC3, PIGP, EXPH5, INO80, LYSMD2, TMOD2, GALNT18, TEX10, RAB20, ERRFI1, SIM2, STIM2, SLC16A10, CBX6, NTN3, LTBP3, TREX2, TSPAN5,
SLC45A3, ELOVL1, EMILIN3, CEP104, TMEM185B, NRN1, KCNC3, TRAM1, SMIM29, POLR2J, CKAP5, INSR, FOXP4, TLCD3A, LMTK1, ATXN2L, TSEN54, MTA1, VAMP3, TRIM14, CIMIP3, FANCE, SGPP1, ACTR10, IGSF9B,
SMAGP, DLK2, PRR12, ZMIZ2, BEND3, TLCD2, THUMPD1, FOXI3, VIPR2, FBXW5, NCALD, REL, TNFRSF13C, ENTPD6, MSRB1, TSPY2, CPEB2, RP9, PCNX2, CBFA2T3, FANCA, SYNE1, PCSK7, PACS1, HS3ST6,
ACTRT3, LPAR2, C1QTNF8, SLC22A15, NUMBL, FRMD3, DLL3, RAB36, SLF2, CD164L2, VGLL3, BOLA2B, TUBG1, ACOT7, TMTC1, CPSF3, NANOS3, MAOB, PRDM8, NTSR2, TTC13, ARV1, AHI1, GRIK4, COL23A1,
AURKA, CSTF1, NKX2-4, SCN3B, GDF10, EIF3A, LRCH1, WDFY3, MMACHC, LYNX1, LYNX1-SLURP2, FTL, TIMP2, C1QTNF12, IBA57, SLC52A2, CELF5, VAV3, LOC100288966, FANCI, KDF1, ELOB, ADGRB3, LOXL4, ISYNA1,
DENND4B, TMEM184A, DAPK3, COL5A3, PAQR9, TANGO2, KIAA2013, SEC63, PKMYT1, ZNF780B, SCT, PNPLA5, SKP1, LRRC75B, CD164, ZFYVE1, GYS1, DIP2C, STARD7, CACNB4, PRB2, AGO4, DUSP4, FAM219A, ADAD2,
TCEA3, RAD21L1, TYSND1, USP36, POLA2, GFI1, TMEM181, RBM24, SLC44A2, ZNF382, KLHL2, UBE2E2, AGBL4, CARS1, BCL10, MEF2D, PXMP2, POLE, LRRC45, TNFSF12-TNFSF13, FANCB, MOSPD2, CNTFR, ANK1, EPN1,
STRN, PYCR2, ALS2CL, PRDM12, NDUFAB1, SYN2, BMP2, BLMH, AK8, GET4, FBXO42, SZRD1, RNF130, CEP83, SCMH1, PODXL2, REXO1, BCLAF1, SYT15, DYNLT2B, SCAI, CYBA, NINL, SRMS, ATE1,
NFE2, COPZ1, CACNA1S, NCKIPSD, TMEM250, CYBC1, RPL36, APOO, DLGAP2, NOXO1, AP1S2, CT45A10, ADCYAP1R1, MEGF6, RIC8A, ASAP1, RAPSN, CHEK2, LRRC59, LRFN5, HDGFL2, P4HB, SLC35D3, AP1S3, ID2,
ZNF280D, PLIN5, PROC, CDC50A, DICER1, BOD1L1, TSR3, HAPLN4, SNX4, ABCD3, KCNB2, PMPCA, ENTR1, SIGMAR1, CHCHD4, KLF3, FAT1, PRKRA, PJVK, MCFD2, WTIP, STAT3, KLF12, ZBTB41, FBXW7,
KCNB1, LINGO2, ANKRD30BL, ADGRA3, ACSL1, ZNF629, TLCD4-RWDD3, ZFTA, DUX4, SLC19A2, HACE1, FANK1, DHX32, HELZ, SLC8A3, BRSK2, GAL3ST3, MOB1A, FSTL4, SEZ6, NAT9, SLC38A12, PTGIS, SNAI3, NOSIP,
MXD3, TNFRSF10B, HMGCS1, ZBTB20, FECH, ATP2B3, OAT, RGL2, ZNF443, PPP4R2, TASOR, VOPP1, NTNG2, ACSL6, MB21D2, TOX3, KLF6, TMEM223, LRRC42, ECHDC2, NPLOC4, WAPL, DNPH1, TLE6, DUSP16,
TTC39B, STX2, FZD5, LATS1, GNG13, MAP3K14, FXR2, ERICH1, SDK1, ASPH, MLYCD, CKS2, FLT4, OTUD1, ARHGEF39, MEGF9, PLLP, ARPC5L, RPL35, AMBRA1, EGFL7, NLRC5, PPP1R14B, MXRA7, DIPK2A,
AKAP17A, SLC1A6, CCDC158, MSANTD3-TMEFF1, SNTG2, KRTAP5-11, ZNF622, AMER2, ZNF260, SHISA2, TMEM25, MARCHF4, CABLES2, SRD5A2, IP6K1, CA2, MCC, HAGH, FAHD1, TMEM141, ZNF804A, SLC1A2, CEP112, CPSF7, SDHAF2,
AMER1, NR2C1, FAM220A, SMIM10L3, FBRSL1, LHX9, ANO8, ERCC2, UNC5A, SH2D6, ADGRL3, NRTN, PANK1, ARHGEF11, AIFM2, ZNF550, DNASE1L2, RXRB, ANKRD33B, ATXN7L3, IER3IP1, SHC3, PRDM14, SAV1, CDK20,
HES6, KCNK1, RMI1, TMCO6, TMBIM1, BCL6B, TMEM41A, FOXE1, SLC25A15, VSTM4, LIN9, MCM7, ELOVL7, NRP1, RNPS1, PLPP5, NRG2, SEMA6B, ZBTB7C, RIMKLA, NPFFR1, UXT, STX1B, TEAD2, TAOK3,
PRKAR2A, LGR4, TNFRSF1A, GRIN2B, OPRK1, DMXL2, DOCK9, MPST, SPOCK3, PIK3CB, EIF3J, GPRIN2, TMEM150C, ZSCAN22, CYP2U1, L3MBTL4, TSNARE1, TSHZ3, GHITM, SLC2A8, XKR4, ASCC2, TMEM65, PHRF1, PIGZ,
DPCD, ACVR2B, DAZ1, BAZ1B, MAP3K15, GLG1, TVP23C-CDRT4, SBK1, OAZ2, REV3L, NDE1, MARF1, GINS2, KCNA3, ASCL2, OSTM1, STKLD1, RASGRP4, SORCS2, UBR5, GPR3, ZNF496, AFDN, MOCOS, MINK1,
TMEM177, H3-4, SNX3, RND1, NEFH, TRIR, SSH3, CDKN2C, EGLN1, SETD2, BLVRB, ERLN, SGTB, TMEM222, GREP1, SUSD1, TEX261, NATD1, AK1, FZD8, HOXA11, PBX4, LDB3, TRERF1, RALY

Link: https://ncbi.nlm.nih.gov/gene/1961
